Gene list: HP_ABNORMAL_BREATH_SOUND
Species: Homo sapiens
Database: MSigDB 2026.2.Hs, Human Phenotype Ontology
Description: Abnormal breath sound. An anomalous (adventitious) sound produced by the breathing process. [https://orcid.org/0000-0002-0736-9199]
Exact source: HP:0030829

Members (139):
COQ2 SLC18A2 FDXR CTSK DNAJB13 GNB1 SCNN1G SCO2 DNAAF6 EXOSC3 MCIDAS KIF22 DRC2 LAMC2 NFASC DNAI2 DNAAF1 STN1 NEK10 BTK CCDC40 CACNA1C ABCA3 CFAP300 CFAP221
GNPTAB CSF2RB ODAD4 LYRM4 MID1 SLC5A7 DNAAF19 CSF2RA SFTPA1 DHRSX LAMA3 DNAAF11 PRIM1 ITPR3 HLA-DRB1 DNAL1 DSP VRK1 TERT ODAD2 POT1 NOS1 SCNN1A IDH2 RSPH4A
CFTR GAS2L2 HYDIN CFAP298 VPS33A STK36 ATP11A DNAAF2 IGHMBP2 ATP8B1 RYR1 FAM13A DAW1 TTC12 DNAH11 FLT3LG DNAAF3 CCNO DRC1 FCGR3A NHEJ1 OFD1 MUC5B SFTPC SERPING1
DNAH9 NME5 RSPH1 SLC52A3 SCN4A BRWD1 GTPBP3 SLC25A46 SPAG1 CFAP74 EXOSC9 PARN MCCC1 SCARF2 RSPH9 TERC LRRC56 TSPYL1 NKX2-1 NFIX DNAH1 TRPV4 JAG1 CCDC39 LAMP2
IKZF2 PAX8 CRLF1 DNAAF5 HLA-DQA1 DNAI1 ODAD1 SFTPA2 DNAAF4 ZMYND10 AGR2 EXOSC8 D2HGDH AGTPBP1 DNAH7 DST LAMB3 SLC25A1 NME8 RSPH3 PLP1 GBA1 DNAH5 RTEL1 MIR140
FOXJ1 DPP9 SOX9 DRC4 SCNN1B SERPINA1 CLXN ODAD3 PTCRA MAP3K7 HLA-DQB1 RPGR SPEF2 FLNA
